GO term: positive regulation of L-arginine import across plasma membrane
Species: Candida parapsilosis CDC317
Database: Gene Ontology annotations
Description: Any process that activates or increases the frequency, rate or extent of L-arginine import across plasma membrane.
Identifier: GO:1905589
Synonyms: activation of L-arginine uptake; positive regulation of L-arginine import into cell; positive regulation of L-arginine uptake; up regulation of L-arginine import; up regulation of L-arginine uptake; up-regulation of L-arginine import
Parent terms: is a positive regulation of organic acid transport; is a positive regulation of transmembrane transport; is a positive regulation of amino acid transport; is a regulation of L-arginine import across plasma membrane
Regulates: positively regulates L-arginine import across plasma membrane
Aspect: biological process
Evidence codes: IEA electronic annotation

Genes annotated directly (1):
- RHB1 (putative GTPase): acts upstream of or within, IEA
